PMC8232699-pharmaceutics-13-00885.nxml--SOX2 SOX2
Homo sapiens, Enrichr library Rummagene transcription factors

Study: PMC8232699
Set type: gene sets mined from supplementary tables of open-access papers
Resource: https://rummagene.com/

Genes (46):
- SSX1 (SSX family member 1)
- SSX2 (SSX family member 2)
- SSX2B (SSX family member 2B)
- SSX3 (SSX family member 3)
- SSX4 (SSX family member 4)
- SSX4B (SSX family member 4B)
- SSX5 (SSX family member 5)
- SSX6P (SSX family member 6, pseudogene)
- SSX7 (SSX family member 7)
- SSX8P (SSX family member 8, pseudogene)
- SSX9P (SSX family member 9, pseudogene)
- STK36 (serine/threonine kinase 36)
- SUFU (SUFU negative regulator of hedgehog signaling)
- SYK (spleen associated tyrosine kinase)
- SYNE1 (spectrin repeat containing nuclear envelope protein 1)
- TAF1 (TATA-box binding protein associated factor 1)
- TAF1L (TATA-box binding protein associated factor 1 like)
- TAL1 (TAL bHLH transcription factor 1, erythroid differentiation factor)
- TBX22 (T-box transcription factor 22)
- TCF12 (transcription factor 12)
- TCF3 (transcription factor 3)
- TCF7L1 (transcription factor 7 like 1)
- TCF7L2 (transcription factor 7 like 2)
- TCL1A (TCL1 family AKT coactivator A)
- TET1 (tet methylcytosine dioxygenase 1)
- TFE3 (transcription factor binding to IGHM enhancer 3)
- TGFBR2 (transforming growth factor beta receptor 2)
- TGM7 (transglutaminase 7)
- THBS1 (thrombospondin 1)
- TIMP3 (TIMP metallopeptidase inhibitor 3)
- TLR4 (toll like receptor 4)
- TLX1 (T cell leukemia homeobox 1)
- TNFAIP3 (TNF alpha induced protein 3)
- TNFRSF14 (TNF receptor superfamily member 14)
- TNK2 (tyrosine kinase non receptor 2)
- TOP1 (DNA topoisomerase I)
- TPR (translocated promoter region, nuclear basket protein)
- TRIM24 (tripartite motif containing 24)
- TRIM33 (tripartite motif containing 33)
- TRIP11 (thyroid hormone receptor interactor 11)
- TRRAP (transformation/transcription domain associated protein)
- TSHR (thyroid stimulating hormone receptor)
- UBR5 (ubiquitin protein ligase E3 component n-recognin 5)
- UGT1A1 (UDP glucuronosyltransferase family 1 member A1)
- USP9X (ubiquitin specific peptidase 9 X-linked)
- VHL (von Hippel-Lindau tumor suppressor)
